Organism: Homo sapiens
Source: DoRothEA, low-confidence levels D and E
Confidence scale: A (highest, curated) to E (lowest, predicted from motifs or co-expression)

Confidence E, negative mode of regulation (258):
ABCC2, ABCC5, ABHD3, ACIN1, ADNP, AKAP10, AKAP11, ALG13, ANAPC4, ANKIB1, ANKRD10, ANKRD49, APAF1, ARID1B, ARL6IP6, ARSK, ATG12, ATG4C, ATM, ATRX, AVIL, BBS10, BIRC2, BMI1, BUB3,
C15orf40, C2orf42, CARD8, CASP8AP2, CDK13, CDK19, CDKN1B, CEP135, CEP162, CEP290, CEPT1, CGGBP1, CLK4, CREB1, CSPP1, DCAF17, DCUN1D1, DCUN1D4, DIDO1, DMTF1, DNAJB4, DRAM2, DUT, EFCAB13, ELF2,
ELP1, FAM133B, FAM13B, FAM149B1, FBXL4, FGFR1OP2, FRYL, GAB1, GABPA, GCNA, HAUS3, HELQ, HELZ, HERC4, HERPUD2, HMBOX1, HNRNPH3, HOOK3, HP1BP3, HSD17B1, ICE2, IFT80, IGIP, IKZF2, INTS3,
INTS8, ITSN2, JRKL, KANSL1L, KAT2B, KDM4C, KIAA0753, KIF27, KRABD4, KRIT1, LARS1, LATS1, LIG4, LYST, MALT1, MAP3K4, MAP3K7, MAX, MCM8, MED17, METTL4, MINDY2, MITD1, MLLT10, MORC3,
MPHOSPH8, MSANTD2, MSL2, MTO1, N4BP2L2, NAPB, NCAPD2, NEK9, NFYA, NHLRC2, NIN, NOL8, NPEPPS, NRDC, NSD3, OFD1, OMA1, PALS1, PANK2, PAPOLA, PAPOLG, PCF11, PCM1, PCMTD1, PCMTD2,
PCNX4, PDS5A, PHC1, PHF6, PIK3CA, PNISR, POGZ, POLI, POLK, PPP1R21, PPP2R1A, PRDM2, PRIMPOL, PRKCI, PROX2, PTAR1, PTGR3, PURA, PWWP2A, R3HDM2, RAD52, RALGAPA1, RANBP6, RBAK, RBM39,
RBM41, RBM48, RESF1, RHBDD2, RNASEL, RPAP2, RSBN1L, RSF1, S100PBP, SACM1L, SCAI, SETDB2, SKIC3, SLC35A5, SLC35D1, SLC35E2B, SMC6, SNAPC3, SNRNP48, SNRPB, SNX14, SOCS4, SOS1, SP4, SPART,
SPIDR, SPIN1, STX16, STX2, SUPT20H, SWT1, TASOR, TBCK, TCEANC2, TCP11L2, TDRD6, TENT4B, THAP9, THUMPD1, TIA1, TIAL1, TMEM170A, TMEM260, TRA2A, TRAF1, TRIP11, TRMT10A, TRMT10B, TRPM7, TSLIG2,
TTBK2, TUT4, U2SURP, UBN2, USP28, USP33, USP48, VPS13C, VPS41, XPO1, YIPF4, ZBTB25, ZBTB26, ZBTB38, ZBTB41, ZBTB44, ZC3H11A, ZC3H14, ZCCHC8, ZFP14, ZFP62, ZFP90, ZFYVE16, ZKSCAN1, ZNF12,
ZNF140, ZNF182, ZNF234, ZNF24, ZNF248, ZNF283, ZNF286A, ZNF292, ZNF318, ZNF322, ZNF397, ZNF471, ZNF510, ZNF518B, ZNF546, ZNF547, ZNF550, ZNF558, ZNF571, ZNF615, ZNF623, ZNF638, ZNF644, ZNF680, ZNF718,
ZNF737, ZNF761, ZNF776, ZNF780B, ZNF84, ZNF891, ZNF91, ZSCAN30

Transcription factor: ZBTB1 (zinc finger and BTB domain containing 1)
